Gene list: DNA polymerase activity (GO:0034061)
Species: Caenorhabditis elegans
Database: WormEnrichr library GO Molecular Function AutoRIF
Set type: genes linked to the term through PubMed papers that mention both

Genes (48):
- act-2 (Actin-2)
- cdk-8 (Cyclin-dependent kinase 8)
- ced-10 (Ras-related protein ced-10)
- ced-13 (uncharacterized protein)
- cep-1 (Transcription factor cep-1)
- daf-12 (Nuclear hormone receptor HR3;Nuclear hormone receptor family member daf-12)
- daf-15 (Raptor N-terminal CASPase-like domain-containing protein)
- daf-16 (Forkhead box protein O)
- daf-2 (Insulin-like receptor subunit beta;Protein kinase domain-containing protein;receptor protein-tyrosine kinase)
- dao-5 (Nucleolar protein dao-5)
- egl-1 (Programmed cell death activator egl-1)
- elt-2 (Transcription factor elt-2)
- fkh-9 (Forkhead transcription factor fkh-9)
- hrde-1 (Argonaute protein hrde-1)
- idhg-1 (Isocitrate dehydrogenase)
- kri-1 (FERM domain-containing protein)
- let-19 (Mediator of RNA polymerase II transcription subunit 13)
- let-268 (Procollagen-lysine,2-oxoglutarate 5-dioxygenase)
- lin-14 (Protein lin-14)
- lin-3 (EGF-like domain-containing protein;Protein lin-3)
- mab-3 (Protein male abnormal 3)
- madd-2 (E3 ubiquitin-protein ligase TRIM9)
- maoc-1 (MaoC-like domain-containing protein)
- mev-1 (Succinate dehydrogenase cytochrome b560 subunit, mitochondrial)
- mgl-1 (G-protein coupled receptors family 3 profile domain-containing protein;putative metabotropic glutamate receptor mgl-1)
- mgl-2 (G-protein coupled receptors family 3 profile domain-containing protein)
- mgl-3 (G-protein coupled receptors family 3 profile domain-containing protein)
- mrp-1 (ABC-type glutathione-S-conjugate transporter)
- mys-2 (Histone acetyltransferase)
- pgp-11 (P-GlycoProtein related)
- pmk-1 (Mitogen-activated protein kinase pmk-1)
- prde-1 (piRNA biogenesis factor prde-1)
- prp-8 (Pre-mRNA-splicing factor 8 homolog)
- rft-1 (Riboflavin transporter rft-1)
- rft-2 (Riboflavin transporter;Riboflavin transporter rft-2)
- rpoa-2 (DNA-directed RNA polymerase I subunit RPA2 homolog)
- rsr-2 (SRRM2 protein homolog rsr-2)
- sax-3 (Protein sax-3)
- sir-2.1 (NAD-dependent protein deacetylase sir-2.1)
- skn-1 (BZIP domain-containing protein;Protein skinhead-1)
- slt-1 (Slit homolog 1 protein)
- snpc-4 (snRNA-activating protein complex subunit 4 homolog)
- sumv-1 (Protein sumv-1)
- sumv-2 (Protein sumv-2)
- unc-34 (VASP tetramerization domain-containing protein;VASP_tetra domain-containing protein;WH1 domain-containing protein)
- unc-40 (Netrin receptor unc-40)
- unc-6 (Netrin unc-6)
- vit-2 (Vitellogenin-2)
